Regulation of Acute Inflammatory Response (GO:0002673)
Homo sapiens, Enrichr library GO Biological Process 2026

Set type: genes annotated to a Gene Ontology biological process
Resource: http://www.geneontology.org/

Genes (20):
KLKB1 C2CD4A FFAR2 CREB3L3 IL6ST INS APCS IL6 ADAM8 F12 PLA2G2D OSMR HPSE GSTP1 PTGES DNASE1L3 NLRP3 C2CD4B OSM DNASE1
